# cAMP/PKA signal transduction

Organism: Danio rerio
Source: Gene Ontology annotations
Aspect: biological process
Evidence codes: IBA biological aspect of ancestor; IEA electronic annotation

An intracellular signaling cassette that starts with production of cyclic AMP (cAMP) by adenylate cyclase (either transmembrane or soluble), which activates protein kinase A, and ends with activation of downstream effectors such as the transcription factor CREB that further transmit the signal within the cell.

Genes annotated directly (4):
- akap12a (A-kinase anchoring protein 12a): involved in, IEA
- akap12b (A-kinase anchoring protein 12b): involved in, IEA
- creb1b (cAMP responsive element binding protein 1b): involved in, IBA
- crema (cAMP responsive element modulator a): involved in, IBA

Identifier: GO:0141156
Synonyms: cAMP/PKA signaling cassette
Parent terms: is a intracellular signaling cassette
